Tricuspid Valve Prolapse
Homo sapiens, DisGeNET, all sources

UMLS: C0040962
Class: Disease or Syndrome

Score 0.1 to 0.3 (13):
FBN1, COL1A1, COL5A1, COL5A2, COX7B, FGFR1, FLNA, HCCS, KRAS, PLD1, TGFBR1, PCGF2, NDUFB11
